exosome (RNase complex)
Candidozyma auris, Gene Ontology annotations

A ribonuclease complex that has 3-prime to 5-prime exoribonuclease activity and possibly endoribonuclease activity, producing 5-prime-phosphomonoesters. Participates in a multitude of cellular RNA processing and degradation events preventing nuclear export and/or translation of aberrant RNAs. Restricted to processing linear and circular single-stranded RNAs (ssRNA) only. RNAs with complex secondary structures may have to be unwound or pre-processed by co-factors prior to entering the complex, esp if the 3-prime end is structured.

Identifier: GO:0000178
Synonyms: exosome (ribonucleasease complex); exosome multienzyme ribonuclease complex
Parent terms: is a exoribonuclease complex; part of intracellular anatomical structure
Child terms with annotated genes: nuclear exosome (RNase complex) (1)
Aspect: cellular component
Evidence codes: IEA electronic annotation

Genes annotated directly: part of, IEA (11):
- B9J08_000311
- B9J08_000612
- B9J08_001396
- B9J08_002828
- B9J08_003406
- B9J08_003876
- B9J08_003915
- B9J08_004181
- B9J08_004716
- B9J08_004983
- CJI97_005066

Further genes annotated to more specific terms (1):
- CJI97_003948
